Factor: SS18 (SS18 subunit of BAF chromatin remodeling complex) (part 1 of 7)
Species: Homo sapiens
Database: GTRD 20.06
Method: at least one ChIP-seq meta-cluster of the factor in the promoter, -1000 to +100 bp from the transcription start site

Bound genes (19888):
7SK, A1BG, A1BG-AS1, A2M, A2ML1, AAAS, AACS, AADACP1, AADAT, AAGAB, AAK1, AAMDC, AAMP, AANAT, AAR2, AARD, AARS1, AARS2, AARSD1, AASDH, AASDHPPT, AATBC, ABALON, ABAT, ABCA1,
ABCA10, ABCA11P, ABCA12, ABCA13, ABCA15P, ABCA17P, ABCA2, ABCA3, ABCA4, ABCA5, ABCA6, ABCA7, ABCA8, ABCB10, ABCB4, ABCB6, ABCB7, ABCB8, ABCB9, ABCC1, ABCC11, ABCC12, ABCC2, ABCC3, ABCC4,
ABCC5, ABCC5-AS1, ABCC8, ABCD1, ABCD3, ABCD4, ABCE1, ABCF1, ABCF2, ABCF3, ABCG1, ABCG2, ABCG4, ABHD10, ABHD11, ABHD12, ABHD13, ABHD14A, ABHD14A-ACY1, ABHD14B, ABHD15, ABHD16A, ABHD17A, ABHD17B, ABHD18,
ABHD2, ABHD3, ABHD5, ABHD6, ABHD8, ABI1, ABI2, ABI3BP, ABITRAM, ABL1, ABL2, ABLIM1, ABLIM2, ABLIM3, ABR, ABRACL, ABRAXAS1, ABRAXAS2, ABT1, ABTB1, ABTB2, ABTB3, AC000035.1, AC000067.1, AC000403.1,
AC001226.1, AC002101.1, AC002310.2, AC002310.4, AC002368.1, AC002384.1, AC002401.1, AC002456.1, AC002470.1, AC002480.1, AC002480.2, AC003009.1, AC003043.1, AC003087.1, AC003092.1, AC003101.2, AC003102.1, AC003685.1, AC003986.2, AC003991.1, AC004023.1, AC004069.1, AC004080.1, AC004080.4, AC004147.5,
AC004156.1, AC004160.1, AC004231.3, AC004233.2, AC004241.4, AC004257.1, AC004263.1, AC004471.1, AC004477.3, AC004522.3, AC004528.2, AC004691.1, AC004702.1, AC004771.3, AC004771.4, AC004803.1, AC004817.3, AC004825.2, AC004832.4, AC004839.2, AC004854.2, AC004869.2, AC004870.2, AC004870.4, AC004882.2,
AC004895.1, AC004908.2, AC004917.1, AC004946.2, AC005008.2, AC005013.1, AC005154.3, AC005162.2, AC005180.2, AC005224.1, AC005229.4, AC005256.1, AC005277.2, AC005280.1, AC005288.1, AC005323.1, AC005332.4, AC005332.7, AC005342.1, AC005355.1, AC005379.1, AC005381.1, AC005479.1, AC005486.1, AC005520.5,
AC005523.1, AC005537.1, AC005540.1, AC005597.1, AC005606.2, AC005625.1, AC005632.3, AC005696.1, AC005703.1, AC005736.2, AC005746.1, AC005746.2, AC005779.2, AC005786.2, AC005828.4, AC005828.5, AC005837.4, AC005841.1, AC005912.2, AC005920.3, AC005921.2, AC005972.1, AC005972.3, AC006003.1, AC006058.3,
AC006115.1, AC006159.2, AC006249.1, AC006435.3, AC006449.1, AC006449.6, AC006450.1, AC006482.1, AC006483.2, AC006504.1, AC006566.1, AC006581.1, AC006960.3, AC006974.1, AC007029.1, AC007114.2, AC007249.1, AC007250.1, AC007285.2, AC007383.3, AC007403.1, AC007405.2, AC007405.3, AC007491.1, AC007496.1,
AC007496.2, AC007513.1, AC007527.1, AC007527.2, AC007563.2, AC007601.2, AC007639.1, AC007663.3, AC007686.3, AC007834.1, AC007879.3, AC007881.3, AC007922.1, AC007950.2, AC007952.6, AC007953.1, AC007991.3, AC008035.1, AC008060.4, AC008063.2, AC008080.3, AC008115.1, AC008115.3, AC008147.1, AC008164.1,
AC008403.3, AC008406.3, AC008429.3, AC008438.2, AC008443.4, AC008507.2, AC008522.1, AC008572.1, AC008608.2, AC008632.1, AC008641.1, AC008662.1, AC008676.1, AC008686.1, AC008703.1, AC008708.1, AC008734.2, AC008735.2, AC008737.3, AC008738.1, AC008738.2, AC008738.3, AC008738.5, AC008750.5, AC008763.1,
AC008805.2, AC008897.2, AC008906.2, AC008914.1, AC008937.1, AC008957.3, AC008982.2, AC009041.1, AC009041.3, AC009041.4, AC009061.1, AC009063.3, AC009093.2, AC009093.4, AC009093.6, AC009097.4, AC009118.2, AC009120.4, AC009126.1, AC009133.2, AC009133.4, AC009139.1, AC009139.2, AC009163.6, AC009163.7,
AC009166.1, AC009269.3, AC009271.1, AC009292.2, AC009336.1, AC009464.1, AC009486.1, AC009509.2, AC009511.2, AC009522.1, AC009542.1, AC009560.1, AC009570.1, AC009704.2, AC009720.1, AC009779.5, AC009806.1, AC009812.1, AC009902.3, AC009961.1, AC009965.1, AC010163.1, AC010198.1, AC010201.1, AC010223.1,
AC010271.2, AC010273.2, AC010280.3, AC010307.3, AC010319.3, AC010319.5, AC010327.5, AC010333.3, AC010336.1, AC010387.1, AC010401.1, AC010504.1, AC010511.1, AC010542.2, AC010547.2, AC010551.2, AC010654.1, AC010735.2, AC010745.4, AC010761.2, AC010761.5, AC010761.6, AC010768.2, AC010776.2, AC010776.3,
AC010834.1, AC010883.1, AC010907.2, AC010973.2, AC010980.1, AC010997.3, AC010997.5, AC011257.1, AC011374.1, AC011445.1, AC011445.2, AC011450.1, AC011455.1, AC011468.5, AC011474.2, AC011495.3, AC011498.1, AC011500.3, AC011511.3, AC011518.1, AC011595.2, AC011601.1, AC011676.1, AC011700.1, AC011731.1,
AC011815.1, AC011891.2, AC011939.2, AC012065.1, AC012150.1, AC012150.2, AC012306.2, AC012307.1, AC012313.7, AC012313.9, AC012358.3, AC012363.2, AC012368.1, AC012409.4, AC012456.2, AC012462.2, AC012485.1, AC012531.1, AC012560.1, AC012574.1, AC012615.1, AC012615.4, AC012676.3, AC013356.3, AC013394.1,
AC013403.2, AC013451.2, AC013472.2, AC013480.1, AC013509.1, AC013553.3, AC013565.3, AC013652.2, AC013726.1, AC013731.1, AC015712.1, AC015712.7, AC015726.1, AC015726.2, AC015795.1, AC015802.4, AC015802.5, AC015813.1, AC015813.4, AC015819.2, AC015849.2, AC015912.1, AC015912.3, AC015936.2, AC016027.1,
AC016168.1, AC016257.1, AC016383.1, AC016394.2, AC016396.2, AC016405.2, AC016526.4, AC016556.1, AC016588.2, AC016722.3, AC016738.1, AC016831.1, AC016876.3, AC016949.1, AC016994.1, AC017002.1, AC017006.1, AC017048.2, AC017048.3, AC017076.1, AC017083.1, AC017100.1, AC017104.3, AC018358.1, AC018442.2,
AC018445.1, AC018521.3, AC018521.7, AC018552.3, AC018553.1, AC018553.2, AC018558.1, AC018558.2, AC018607.1, AC018653.1, AC018761.2, AC018866.1, AC018926.2, AC019131.1, AC019197.1, AC019211.1, AC019254.1, AC019254.2, AC019257.2, AC019349.1, AC020558.2, AC020658.5, AC020659.2, AC020765.2, AC020891.1,
AC020900.1, AC020905.1, AC020910.5, AC020928.2, AC020978.4, AC020978.5, AC021016.3, AC021188.1, AC021242.3, AC021422.1, AC021491.1, AC021549.1, AC021594.1, AC021594.2, AC021979.2, AC022001.2, AC022001.3, AC022007.1, AC022034.4, AC022113.1, AC022146.2, AC022154.1, AC022182.1, AC022364.1, AC022400.2,
AC022400.4, AC022509.3, AC022509.4, AC022511.1, AC022535.1, AC022596.2, AC022613.2, AC022706.1, AC022784.3, AC022884.1, AC022903.1, AC022916.1, AC022916.4, AC023034.2, AC023137.1, AC023300.1, AC023347.1, AC023389.1, AC023469.2, AC023509.3, AC023669.2, AC023790.2, AC023813.1, AC023906.3, AC024267.6,
AC024610.2, AC024909.1, AC025031.4, AC025048.1, AC025162.1, AC025183.3, AC025259.1, AC025262.1, AC025284.1, AC025287.2, AC025370.1, AC025423.1, AC025437.4, AC025580.3, AC025752.1, AC025766.1, AC026191.1, AC026202.2, AC026316.2, AC026347.1, AC026367.2, AC026401.1, AC026401.2, AC026458.2, AC026461.3,
AC026469.1, AC026471.3, AC026471.4, AC026474.1, AC026583.1, AC026620.1, AC026691.1, AC026726.1, AC026765.2, AC026780.1, AC026780.2, AC026785.3, AC026787.1, AC026803.1, AC026803.2, AC027018.1, AC027031.2, AC027237.4, AC027277.2, AC027307.1, AC027307.3, AC027335.1, AC027449.1, AC027601.3, AC027682.4,
AC027682.6, AC027702.1, AC027801.3, AC027808.2, AC034102.3, AC034102.6, AC034102.7, AC034187.1, AC034206.1, AC034213.1, AC034223.1, AC037486.1, AC040170.1, AC040904.1, AC040914.1, AC040977.1, AC044839.2, AC044849.1, AC048341.2, AC048344.4, AC048383.1, AC051619.6, AC051619.7, AC051619.8, AC051649.1,
AC053503.5, AC055717.2, AC055811.3, AC060234.1, AC060765.1, AC062004.1, AC062015.1, AC063926.1, AC063962.1, AC064801.1, AC064805.1, AC064807.3, AC064836.3, AC067750.1, AC067817.1, AC067817.2, AC067930.1, AC068189.1, AC068205.1, AC068205.2, AC068234.3, AC068295.1, AC068385.1, AC068389.2, AC068418.1,
AC068473.5, AC068580.1, AC068675.1, AC068724.1, AC068768.1, AC068790.2, AC068790.3, AC068790.6, AC068831.6, AC068987.2, AC069148.1, AC069185.1, AC069209.1, AC069213.1, AC069234.1, AC072062.1, AC073046.1, AC073050.1, AC073263.2, AC073283.2, AC073314.1, AC073321.1, AC073530.1, AC073896.4, AC073957.1,
AC074011.1, AC074031.1, AC074044.1, AC074050.2, AC074099.1, AC074194.1, AC074212.1, AC074286.1, AC074327.1, AC074344.2, AC078777.1, AC078802.1, AC078828.1, AC078846.1, AC078850.2, AC078852.2, AC078880.1, AC078929.1, AC078980.1, AC079174.1, AC079305.1, AC079305.3, AC079313.2, AC079336.1, AC079336.4,
AC079414.3, AC079598.1, AC079760.1, AC079790.1, AC079834.2, AC080013.3, AC080013.5, AC080075.1, AC080078.1, AC080129.1, AC080188.1, AC083843.2, AC083880.1, AC083900.1, AC084018.1, AC084018.2, AC084030.1, AC084036.1, AC084116.1, AC084125.1, AC084211.1, AC084262.1, AC084346.1, AC084365.1, AC084398.2,
AC084855.1, AC084864.1, AC084871.1, AC084876.1, AC087190.2, AC087235.2, AC087239.1, AC087257.1, AC087276.2, AC087289.2, AC087289.5, AC087388.1, AC087392.5, AC087430.1, AC087501.1, AC087521.1, AC087521.3, AC087565.2, AC087588.2, AC087623.1, AC087623.2, AC087623.3, AC087749.2, AC087752.3, AC090023.2,
AC090109.1, AC090115.1, AC090206.1, AC090213.1, AC090260.1, AC090286.1, AC090360.1, AC090377.1, AC090409.1, AC090559.2, AC090607.5, AC090617.1, AC090617.2, AC090617.3, AC090791.1, AC090826.2, AC090844.2, AC090948.1, AC090948.2, AC090970.2, AC090971.1, AC090983.1, AC091045.1, AC091062.1, AC091096.1,
AC091167.5, AC091185.1, AC091212.1, AC091271.1, AC091493.1, AC091564.6, AC091588.1, AC091729.2, AC091820.2, AC091962.1, AC091965.1, AC091979.1, AC091979.2, AC092067.1, AC092068.1, AC092068.2, AC092112.1, AC092117.1, AC092119.2, AC092119.3, AC092138.1, AC092140.1, AC092143.2, AC092155.1, AC092159.3,
AC092171.4, AC092265.1, AC092327.2, AC092354.1, AC092354.2, AC092422.1, AC092431.1, AC092435.1, AC092468.1, AC092535.4, AC092546.1, AC092611.2, AC092634.4, AC092675.1, AC092687.2, AC092720.1, AC092807.1, AC092807.2, AC092807.3, AC092944.1, AC093010.2, AC093072.1, AC093152.1, AC093248.1, AC093249.2,
AC093283.1, AC093424.1, AC093496.1, AC093503.1, AC093512.1, AC093523.1, AC093620.1, AC093627.1, AC093627.3, AC093702.1, AC093752.2, AC093843.1, AC093904.1, AC093911.1, AC095057.2, AC095057.3, AC096736.1, AC096745.2, AC096920.1, AC096992.2, AC097358.2, AC097372.1, AC097461.1, AC097639.1, AC097641.2,
AC097724.1, AC098614.1, AC098850.2, AC098868.1, AC098934.4, AC099314.1, AC099329.1, AC099343.2, AC099508.1, AC099524.1, AC099541.1, AC099552.3, AC099554.1, AC099681.2, AC099684.3, AC099811.5, AC100778.3, AC100788.1, AC100791.1, AC100791.2, AC100791.3, AC100793.2, AC100835.1, AC100871.2, AC103591.3,
AC103702.1, AC103724.3, AC103740.2, AC103808.2, AC103808.3, AC103876.1, AC103925.1, AC103952.1, AC104123.1, AC104389.2, AC104417.2, AC104472.1, AC104506.1, AC104532.2, AC104564.2, AC104564.3, AC104564.4, AC104564.5, AC104695.4, AC104777.1, AC104794.2, AC104961.1, AC105105.2, AC105137.2, AC105206.1,
AC105271.1, AC105345.1, AC105390.1, AC105429.1, AC105450.1, AC106028.2, AC106028.5, AC106037.3, AC106738.1, AC106739.1, AC106789.1, AC106791.2, AC106799.1, AC106822.1, AC106871.1, AC106874.1, AC107021.1, AC107074.1, AC107373.2, AC107884.2, AC108025.1, AC108134.2, AC108142.1, AC108449.2, AC108751.4,
AC108868.2, AC109462.3, AC109597.2, AC110285.2, AC110285.5, AC110285.6, AC110769.2, AC112219.2, AC112220.2, AC112236.2, AC112721.2, AC112907.3, AC113146.1, AC113189.1, AC113398.2, AC113418.1, AC113608.2, AC114271.1, AC114316.1, AC114401.1, AC114489.1, AC114550.2, AC114730.1, AC114776.1, AC114803.1,
AC114814.1, AC114956.3, AC115102.1, AC115618.1, AC116021.1, AC116025.2, AC116036.2, AC116312.1, AC116348.3, AC116351.2, AC116667.1, AC117383.1, AC117386.1, AC117386.2, AC117394.2, AC117944.1, AC118553.1, AC118754.2, AC118755.1, AC118755.2, AC120024.1, AC120498.10, AC120498.9, AC121338.1, AC121757.1,
AC121761.2, AC121764.1, AC121764.2, AC122136.1, AC122683.1, AC122719.2, AC123595.1, AC123595.2, AC123768.2, AC123912.2, AC124067.1, AC124067.2, AC124067.4, AC124276.1, AC124944.1, AC125494.1, AC125603.3, AC125613.1, AC126118.1, AC126121.2, AC126407.1, AC126696.1, AC126755.3, AC126763.1, AC126768.1,
AC126768.2, AC126773.6, AC127002.2, AC127024.4, AC127521.1, AC127522.1, AC128687.2, AC128709.1, AC129492.2, AC131210.1, AC131235.3, AC131254.2, AC131391.1, AC132872.1, AC132872.2, AC132938.1, AC133106.1, AC133550.3, AC133552.5, AC134043.2, AC134312.1, AC134312.4, AC134312.6, AC134349.1, AC134682.1,
AC134772.1, AC135050.4, AC135050.5, AC135166.1, AC135178.4, AC135279.4, AC135371.1, AC135388.1, AC137590.2, AC137630.2, AC137630.3, AC137834.2, AC138207.1, AC138207.4, AC138393.3, AC138512.1, AC138932.2, AC138932.5, AC139149.1, AC139530.1, AC139718.2, AC139792.1, AC139887.3, AC140118.1, AC142086.1,
AC142472.1, AC144450.1, AC144831.1, AC145124.1, AC145207.2, AC145207.7, AC145285.2, AC145285.3, AC145285.6, AC145423.3, AC147067.1, AC147067.2, AC148477.2, AC211476.2, AC231533.1, AC233701.1, AC233992.1, AC233992.3, AC234778.2, AC242426.2, AC242426.3, AC242842.1, AC243547.2, AC243585.1, AC243585.2,
AC243773.1, AC243829.1, AC243829.2, AC243965.2, AC243967.3, AC244034.2, AC244250.1, AC244453.2, AC245014.1, AC245041.1, AC245041.2, AC245052.1, AC245748.3, AC245884.8, AC246785.3, AC254629.1, AC254633.1, ACAA1, ACAA2, ACACA, ACACB, ACAD10, ACAD11, ACAD8, ACAD9,
ACADL, ACADM, ACADS, ACADSB, ACADVL, ACAN, ACAP1, ACAP2, ACAP3, ACAT1, ACAT2, ACBD3, ACBD4, ACBD5, ACBD7, ACCS, ACD, ACER2, ACER3, ACHE, ACIN1, ACKR2, ACKR3, ACLY, ACO1,
ACO2, ACOT11, ACOT13, ACOT2, ACOT7, ACOT8, ACOX1, ACOX2, ACOX3, ACP1, ACP2, ACP3, ACP6, ACSBG2, ACSF2, ACSF3, ACSL1, ACSL3, ACSL4, ACSL5, ACSL6, ACSM3, ACSS1, ACSS2, ACTA2,
ACTB, ACTBL2, ACTE1P, ACTG1, ACTG1P25, ACTL6A, ACTL6B, ACTL7A, ACTL8, ACTMAP, ACTN1, ACTN1-DT, ACTN2, ACTN3, ACTN4, ACTR10, ACTR1B, ACTR2, ACTR3, ACTR3C, ACTR6, ACTR8, ACVR1, ACVR1C, ACVR2A,
ACVR2B, ACVR2B-AS1, ACYP1, ACYP2, AD000671.3, ADAD2, ADAM10, ADAM11, ADAM12, ADAM15, ADAM17, ADAM22, ADAM32, ADAM33, ADAM8, ADAMTS1, ADAMTS10, ADAMTS12, ADAMTS14, ADAMTS15, ADAMTS16, ADAMTS16-DT, ADAMTS17, ADAMTS18, ADAMTS19,
ADAMTS2, ADAMTS3, ADAMTS6, ADAMTS7, ADAMTS7P4, ADAMTS9, ADAMTSL1, ADAMTSL2, ADAMTSL3, ADAMTSL4, ADAMTSL5, ADAP1, ADAP2, ADAR, ADARB2-AS1, ADAT1, ADAT2, ADAT3, ADCK2, ADCK5, ADCY1, ADCY3, ADCY5, ADCY6, ADCY6-DT,
ADCY7, ADCY9, ADCYAP1, ADD1, ADD2, ADD3, ADD3-AS1, ADGB, ADGB-DT, ADGRA1, ADGRA2, ADGRA3, ADGRA3P1, ADGRB1, ADGRB2, ADGRB3, ADGRD1, ADGRD2, ADGRE3, ADGRF3, ADGRF4, ADGRF5, ADGRG1, ADGRG6, ADGRL1,
ADGRL1-AS1, ADGRL2, ADH4, ADH5, ADHFE1, ADI1, ADIPOR1, ADIPOR2, ADISSP, ADK, ADM, ADNP, ADNP2, ADO, ADORA1, ADORA2A, ADORA2B, ADPGK, ADPRHL1, ADPRM, ADPRS, ADRA1A, ADRA1B, ADRA1D, ADRA2A,
ADRA2B, ADRA2C, ADRB1, ADRM1, ADSL, ADSS1, ADSS2, ADTRP, AEBP1, AEBP2, AEN, AF067845.5, AF107885.2, AF111167.1, AF111169.2, AF124730.1, AF129075.2, AF129408.1, AF131216.4, AF213884.3, AF279873.3, AFAP1, AFAP1-AS1, AFAP1L2, AFDN,
AFF1, AFF2, AFF3, AFF4, AFF4-DT, AFG1L, AFG2A, AFG3L1P, AFG3L2, AFMID, AFP, AFTPH, AGA, AGAP1, AGAP11, AGAP2, AGAP3, AGBL2, AGBL3, AGBL4, AGBL5, AGBL5-AS1, AGFG1, AGFG2, AGGF1,
AGK, AGK-DT, AGL, AGMO, AGO1, AGO2, AGO3, AGPAT1, AGPAT2, AGPAT3, AGPAT4, AGPAT4-IT1, AGPAT5, AGPS, AGPS-DT, AGR2, AGRN, AGT, AGTR1, AHCTF1, AHCY, AHCYL1, AHCYL2, AHDC1, AHI1,
AHI1-DT, AHNAK, AHNAK2, AHR, AHRR, AHSA1, AHSA2P, AIDA, AIFM1, AIFM2, AIG1, AIG1P1, AIM2, AIMP1, AIMP2, AIPL1, AIRE, AIRIM, AJ003147.1, AJ003147.2, AJ009632.2, AJ011931.1, AJ239322.2, AJ239328.1, AJAP1,
AJM1, AJUBA, AK1, AK2, AK3, AK4, AK5, AK6, AK7, AK9, AKAIN1, AKAP1, AKAP1-DT, AKAP10, AKAP12, AKAP13, AKAP17A, AKAP19, AKAP2, AKAP3, AKAP5, AKAP6, AKAP7, AKAP8, AKAP8L,
AKAP9, AKIRIN1, AKIRIN2, AKNA, AKNAD1, AKR1A1, AKR1B1, AKR1B10, AKR1B10P2, AKR1B15, AKR1C1, AKR1C3, AKR1D1, AKR1E2, AKR7A2, AKT1S1, AKT2, AKT3, AKTIP, AL008635.1, AL008638.1, AL008718.2, AL008721.2, AL009181.1, AL020994.1,
AL020994.3, AL020996.1, AL020997.2, AL021408.1, AL021578.1, AL021878.2, AL021920.1, AL022157.1, AL022313.2, AL022315.1, AL022328.1, AL022329.2, AL022724.2, AL023693.1, AL023803.3, AL023806.1, AL023881.1, AL031274.1, AL031275.1, AL031283.3, AL031432.3, AL031665.2, AL031668.1, AL031670.1, AL031772.1,
AL031773.1, AL031848.1, AL031848.2, AL033379.1, AL033381.2, AL033384.1, AL033504.1, AL033528.2, AL034349.1, AL034376.2, AL034428.1, AL034548.1, AL035404.2, AL035420.3, AL035425.2, AL035427.1, AL035658.1, AL035701.1, AL049536.1, AL049541.2, AL049569.1, AL049594.1, AL049597.2, AL049612.1, AL049648.1,
AL049775.2, AL049775.3, AL049780.2, AL049794.2, AL049796.1, AL049874.3, AL050327.1, AL050343.2, AL050402.1, AL050403.2, AL078590.1, AL078645.1, AL096828.1, AL096828.2, AL096869.3, AL109614.1, AL109945.1, AL109976.1, AL117332.1, AL117335.1, AL117379.1, AL118508.2, AL118558.3, AL121578.3, AL121583.1,
AL121612.1, AL121761.1, AL121790.2, AL121796.1, AL121890.4, AL121890.5, AL121906.1, AL121970.1, AL121988.1, AL122035.2, AL122125.1, AL132711.1, AL132712.1, AL132801.1, AL132857.1, AL133268.2, AL133268.3, AL133304.1, AL133346.1, AL133396.2, AL133481.1, AL133551.1, AL135787.1, AL135818.2, AL135905.1,
AL135910.1, AL136115.1, AL136131.3, AL136141.1, AL136164.4, AL136295.2, AL136298.1, AL136301.1, AL136309.4, AL136361.1, AL136982.7, AL136985.2, AL137060.3, AL137071.1, AL137078.2, AL137127.1, AL137224.1, AL137796.1, AL137802.2, AL137856.1, AL138762.1, AL138767.1, AL138831.1, AL138831.2, AL138885.2,
AL138966.2, AL138995.1, AL139035.1, AL139118.1, AL139124.1, AL139142.1, AL139246.1, AL139246.4, AL139246.5, AL139254.1, AL139280.1, AL139286.2, AL139288.1, AL139349.1, AL139383.1, AL139384.2, AL139412.1, AL139420.2, AL139424.1, AL139807.1, AL157392.3, AL157400.5, AL157413.1, AL157813.1, AL157832.1,
AL157871.5, AL157888.1, AL157904.1, AL157937.1, AL158151.3, AL158151.4, AL158207.2, AL158211.3, AL160004.1, AL160006.1, AL160271.2, AL160291.1, AL160313.1, AL160408.4, AL161638.1, AL161638.2, AL161640.1, AL161668.1, AL161669.3, AL161725.2, AL161729.1, AL161729.2, AL161756.1, AL161772.1, AL161785.3,
AL161937.1, AL162151.1, AL162171.1, AL162231.2, AL162258.2, AL162274.1, AL162311.3, AL162386.2, AL162399.1, AL162412.1, AL162591.2, AL162595.2, AL162713.1, AL162726.1, AL162727.1, AL163192.1, AL163953.1, AL352979.2, AL353052.1, AL353052.2, AL353600.1, AL353608.1, AL353651.1, AL353658.2, AL353708.3,
AL353740.1, AL353801.3, AL353803.4, AL354892.1, AL354919.1, AL354919.2, AL354984.1, AL354984.2, AL355001.2, AL355073.1, AL355075.3, AL355076.2, AL355112.1, AL355310.1, AL355490.2, AL355526.1, AL355803.1, AL356289.1, AL356309.2, AL356310.1, AL356441.1, AL356488.2, AL356859.1, AL357033.1, AL357033.3,
AL357078.1, AL357127.1, AL357140.2, AL357172.1, AL357314.1, AL357500.1, AL357558.1, AL357673.2, AL358472.4, AL358473.1, AL358790.1, AL358933.1, AL359182.1, AL359258.2, AL359397.1, AL359532.1, AL359555.1, AL359636.1, AL359643.2, AL359706.1, AL359710.1, AL359711.2, AL359764.1, AL359878.1, AL359880.1,
AL359979.1, AL360012.1, AL360169.1, AL360268.2, AL365295.1, AL365356.3, AL365436.2, AL390037.1, AL390066.1, AL390254.1, AL390294.1, AL390719.2, AL390816.2, AL390835.1, AL390860.1, AL390866.1, AL391069.3, AL392046.1, AL392083.1, AL392172.1, AL442125.1, AL442128.2, AL442638.1, AL445190.1, AL445223.1,
AL445309.1, AL445471.2, AL445490.1, AL445649.1, AL445685.1, AL449266.1, AL449423.1, AL450003.1, AL450344.2, AL450344.3, AL450468.2, AL450992.1, AL451069.2, AL451085.1, AL451137.2, AL512274.1, AL512288.1, AL512380.2, AL512598.1, AL512604.3, AL512625.2, AL513122.2, AL513211.1, AL513314.1, AL513314.2,
AL513320.1, AL513523.3, AL513542.1, AL583722.1, AL583722.2, AL583852.1, AL589642.2, AL590068.1, AL590302.1, AL590438.1, AL590644.1, AL590666.1, AL590666.3, AL590714.1, AL590787.1, AL590822.1, AL591222.1, AL591845.1, AL592071.1, AL592146.1, AL592164.1, AL592166.1, AL592494.2, AL596087.3, AL596094.1,
AL596188.1, AL596223.2, AL596247.1, AL603840.1, AL606468.1, AL606970.2, AL627171.1, AL645608.1, AL645608.2, AL645608.5, AL645608.8, AL645924.1, AL645939.4, AL645941.1, AL645941.3, AL646090.1, AL662844.4, AL662884.1, AL663074.1, AL669970.2, AL669970.3, AL672277.1, AL683813.1, AL683887.1, AL691432.2,
AL731566.3, AL731577.2, AL732314.6, AL807752.3, AL807757.2, AL928654.2, ALAD, ALAS1, ALCAM, ALDH18A1, ALDH1A1, ALDH1A2, ALDH1A3, ALDH1A3-AS1, ALDH1B1, ALDH1L2, ALDH3A1, ALDH3A2, ALDH3B1, ALDH4A1, ALDH5A1, ALDH7A1, ALDH9A1, ALDOA, ALG1,
ALG10, ALG10B, ALG12, ALG13, ALG14, ALG1L9P, ALG2, ALG3, ALG5, ALG8, ALG9, ALK, ALKAL2, ALKBH1, ALKBH2, ALKBH3, ALKBH3-AS1, ALKBH4, ALKBH5, ALKBH7, ALKBH8, ALMS1, ALOX12, ALOX12B, ALOX5,
ALOX5AP, ALOXE3, ALPK1, ALPK2, ALPL, ALS2, ALX4, AMACR, AMANZI, AMBRA1, AMD1, AMDHD1, AMDHD2, AMER1, AMER3, AMFR, AMH, AMIGO2, AMMECR1, AMMECR1L, AMN1, AMN1-AS1, AMOTL1, AMOTL2, AMPD1,
AMPD2, AMPD3, AMPH, AMT, AMZ1, AMZ2, AMZ2P1, ANAPC1, ANAPC10, ANAPC13, ANAPC15, ANAPC16, ANAPC2, ANAPC4, ANAPC5, ANAPC7, ANG, ANGEL1, ANGEL2, ANGPT1, ANGPT2, ANGPTL1, ANGPTL2, ANGPTL3, ANGPTL4,
ANK1, ANK2, ANK3, ANKAR, ANKEF1, ANKFN1, ANKFY1, ANKH, ANKHD1, ANKIB1, ANKLE2, ANKMY1, ANKRA2, ANKRD1, ANKRD10, ANKRD11, ANKRD11-AS2, ANKRD12, ANKRD13A, ANKRD13B, ANKRD13C, ANKRD13C-DT, ANKRD13D, ANKRD16, ANKRD17,
ANKRD17-DT, ANKRD18B, ANKRD19P, ANKRD2, ANKRD20A11P, ANKRD20A18P, ANKRD20A3P, ANKRD20A5P, ANKRD23, ANKRD24, ANKRD28, ANKRD29, ANKRD31, ANKRD33B, ANKRD34A, ANKRD34C-AS1, ANKRD36, ANKRD36B, ANKRD36C, ANKRD37, ANKRD39, ANKRD40, ANKRD42, ANKRD42-DT, ANKRD44,
ANKRD46, ANKRD49, ANKRD50, ANKRD52, ANKRD54, ANKRD55-AS1, ANKRD6, ANKRD60, ANKRD63, ANKRD9, ANKS1B, ANKS3, ANKS6, ANKUB1, ANKZF1, ANLN, ANO1, ANO10, ANO2, ANO3, ANO4, ANO6, ANO7, ANO8, ANO9,
ANP32A, ANP32AP1, ANP32B, ANP32E, ANPEP, ANTKMT, ANTXR1, ANTXR2, ANTXRL, ANXA1, ANXA11, ANXA13, ANXA2, ANXA2R, ANXA3, ANXA4, ANXA5, ANXA6, ANXA8, ANXA8L1, ANXA9, AOAH, AOPEP, AOX1, AOX2P,
AP000282.1, AP000347.2, AP000350.5, AP000355.1, AP000424.2, AP000432.1, AP000470.1, AP000547.3, AP000640.1, AP000692.2, AP000697.1, AP000721.2, AP000757.2, AP000769.2, AP000781.1, AP000786.1, AP000808.1, AP000821.1, AP000842.1, AP000864.1, AP000879.2, AP000892.1, AP000894.4, AP000911.1, AP000915.2,
AP000936.1, AP000944.1, AP001021.3, AP001062.1, AP001062.2, AP001062.3, AP001107.2, AP001107.3, AP001107.5, AP001160.2, AP001160.3, AP001172.2, AP001178.1, AP001180.2, AP001189.4, AP001189.5, AP001267.1, AP001267.2, AP001267.4, AP001269.4, AP001271.1, AP001363.2, AP001412.1, AP001432.1, AP001437.1,
AP001453.1, AP001476.2, AP001596.1, AP001599.1, AP001619.1, AP001893.3, AP001922.6, AP001970.1, AP001972.2, AP002008.1, AP002433.1, AP002478.2, AP002761.2, AP002761.4, AP002770.1, AP003059.2, AP003064.2, AP003068.1, AP003068.3, AP003071.1, AP003119.1, AP003119.3, AP003123.1, AP003174.1, AP003392.4,
AP003419.2, AP003419.3, AP003467.1, AP003469.3, AP003500.1, AP003555.1, AP004609.1, AP004609.3, AP005120.1, AP005131.2, AP005131.4, AP005131.7, AP005137.2, AP005264.1, AP005264.4, AP005328.1, AP005329.3, AP005432.2, AP005482.2, AP006219.1, AP006287.2, AP006621.1, AP006621.4, AP1G1, AP1G2,
AP1G2-AS1, AP1M1, AP1M2, AP1S1, AP1S3, AP2A2, AP2B1, AP2M1, AP2S1, AP3B1, AP3B2, AP3D1, AP3M1, AP3M2, AP3S1, AP3S2, AP4B1, AP4E1, AP4M1, AP4S1, AP5B1, AP5M1, AP5S1, AP5Z1, APAF1,
APBA1, APBA2, APBA3, APBB1, APBB2, APBB3, APC, APC2, APCDD1, APCDD1L, APCDD1L-DT, APEH, APEX1, APEX2, APH1A, APH1B, API5, APLF, APLN, APLP1, APLP2, APMAP, APOA1, APOA5, APOBEC3B,
APOBEC3C, APOBEC3D, APOBEC3H, APOC1, APOC3, APOL2, APOL3, APOL6, APOLD1, APOLTP, APOM, APOO, APOOL, APP, APP-DT, APPBP2, APPL1, APPL2, APRT, APTR, APTX, AQP1, AQP11, AQP3, AQP4-AS1,
AQP5, AQP5-AS1, AQP6, AQP7, AQR, ARAP1, ARAP1-AS2, ARAP2, ARAP2-AS1, ARB2A, ARC, ARCN1, AREL1, ARF1, ARF3, ARF4, ARF5, ARF6, ARFGAP1, ARFGAP2, ARFGAP3, ARFGEF1, ARFGEF1-DT, ARFGEF2, ARFGEF3,
ARFIP1, ARFRP1, ARG2, ARGLU1, ARHGAP1, ARHGAP10, ARHGAP11A, ARHGAP11B-DT, ARHGAP12, ARHGAP15, ARHGAP17, ARHGAP20, ARHGAP21, ARHGAP22, ARHGAP23, ARHGAP24, ARHGAP25, ARHGAP26, ARHGAP27, ARHGAP28, ARHGAP29, ARHGAP29-AS1, ARHGAP31, ARHGAP31-AS1, ARHGAP32,
ARHGAP33, ARHGAP35, ARHGAP4, ARHGAP40, ARHGAP42, ARHGAP42-AS1, ARHGAP44, ARHGAP45, ARHGAP5, ARHGAP6, ARHGAP8, ARHGDIA, ARHGDIB, ARHGEF1, ARHGEF10, ARHGEF10L, ARHGEF11, ARHGEF12, ARHGEF15, ARHGEF16, ARHGEF17, ARHGEF17-AS1, ARHGEF18, ARHGEF19, ARHGEF2,
ARHGEF2-AS1, ARHGEF25, ARHGEF26, ARHGEF26-AS1, ARHGEF28, ARHGEF3, ARHGEF37, ARHGEF38-IT1, ARHGEF39, ARHGEF4, ARHGEF4-AS1, ARHGEF40, ARHGEF6, ARHGEF7, ARHGEF7-AS2, ARHGEF9, ARID1A, ARID1B, ARID2, ARID3A, ARID3B, ARID4A, ARID4B, ARID5B, ARIH1,
ARIH2, ARIH2OS, ARK2C, ARK2N, ARL1, ARL10, ARL13B, ARL14, ARL14EP, ARL14EPL, ARL15, ARL16, ARL2, ARL2-SNX15, ARL2BP, ARL3, ARL4A, ARL4C, ARL4D, ARL5A, ARL5B, ARL6IP1, ARL6IP4, ARL6IP5, ARL6IP6,
ARL8A, ARL8B, ARMC1, ARMC10, ARMC2, ARMC3, ARMC5, ARMC6, ARMC7, ARMC8, ARMC9, ARMCX3, ARMCX4, ARMCX5, ARMCX5-GPRASP2, ARMCX6, ARMH1, ARMH2, ARMH3, ARMH4, ARMS2, ARNT, ARNT2, ARPC1A, ARPC1B,
ARPC2, ARPC3, ARPC4, ARPC4-TTLL3, ARPC5, ARPC5L, ARPIN, ARPIN-AP3S2, ARPP19, ARRB1, ARRB2, ARRDC1, ARRDC2, ARRDC3, ARRDC3-AS1, ARRDC4, ARSA, ARSB, ARSD, ARSG, ARSJ, ARSK, ART1, ART4, ARTN,
ARV1, ARVCF, ARX, AS3MT, ASAH1, ASAH2B, ASAP1, ASAP2, ASAP3, ASB1, ASB2, ASB5, ASB6, ASB7, ASB8, ASCC1, ASCC2, ASCC3, ASF1A, ASF1B, ASGR1, ASH1L, ASH2L, ASIC1, ASIC2,
ASIC3, ASL, ASMER1, ASNS, ASNSD1, ASPH, ASPHD1, ASPHD2, ASPM, ASPNAT, ASPSCR1, ASRGL1, ASS1, ASTE1, ASTILCS, ASTN2, ASXL1, ASXL2, ASXL3, ATAD1, ATAD2, ATAD2B, ATAD3A, ATAD3B, ATAD5,
ATAT1, ATE1, ATF1, ATF3, ATF4, ATF5, ATF6, ATF6-DT, ATF7, ATF7-NPFF, ATF7IP, ATF7IP2, ATG10, ATG101, ATG12, ATG13, ATG14, ATG16L1, ATG16L2, ATG2A, ATG3, ATG4A, ATG4B, ATG4C, ATG4D,
ATG5, ATG7, ATG9A, ATG9B, ATIC, ATL1, ATL2, ATL3, ATM, ATMIN, ATN1, ATOH1, ATOH8, ATOSA, ATOSB, ATOSBP1, ATOX1, ATP10A, ATP10B, ATP10D, ATP11A, ATP11A-AS1, ATP11B, ATP11C, ATP12A,
ATP13A1, ATP13A3, ATP13A4, ATP1A1, ATP1A1-AS1, ATP1A3, ATP1A4, ATP1B1, ATP1B2, ATP1B3, ATP23, ATP2A1, ATP2A1-AS1, ATP2A2, ATP2B1, ATP2B1-AS1, ATP2B2-IT1, ATP2B3, ATP2B4, ATP2C1, ATP5F1A, ATP5F1B, ATP5F1D, ATP5MC1, ATP5MC2,
ATP5MC3, ATP5ME, ATP5MF, ATP5MF-PTCD1, ATP5MG, ATP5MGP3, ATP5MJ, ATP5MK, ATP5PB, ATP5PF, ATP5PO, ATP6AP1, ATP6AP1-DT, ATP6AP2, ATP6V0A1, ATP6V0A2, ATP6V0A4, ATP6V0C, ATP6V0CP3, ATP6V0D1, ATP6V0D1-DT, ATP6V0D2, ATP6V0E1, ATP6V0E1P1, ATP6V0E2,
ATP6V1A, ATP6V1B1, ATP6V1B1-AS1, ATP6V1B2, ATP6V1E1, ATP6V1E2, ATP6V1F, ATP6V1G2, ATP6V1G2-DDX39B, ATP6V1H, ATP7A, ATP8A1, ATP8A2, ATP8B1, ATP8B1-AS1, ATP8B2, ATP8B3, ATP8B4, ATP9A, ATP9B, ATPAF1, ATPAF2, ATPSCKMT, ATR, ATRAID,
ATRN, ATXN1, ATXN10, ATXN1L, ATXN2, ATXN2-AS, ATXN2L, ATXN3, ATXN7, ATXN7L1, ATXN7L2, ATXN7L3, ATXN7L3B, AUH, AUNIP, AUP1, AURKA, AURKAIP1, AURKB, AUTS2, AVEN, AVIL, AVL9, AVPI1, AVPR2,
AXDND1, AXIN1, AXIN2, AXL, AZGP1, AZGP1P1, AZGP1P2, AZI2, AZIN1, AZIN2, B2M, B3GALNT2, B3GALT1-AS1, B3GALT4, B3GALT5, B3GALT5-AS1, B3GALT6, B3GALT9, B3GAT1, B3GAT3, B3GLCT, B3GNT2, B3GNT4, B3GNT5, B4GALNT1,
B4GALNT3, B4GALNT4, B4GALT1, B4GALT1-AS1, B4GALT2, B4GALT3, B4GALT4, B4GALT5, B4GALT6, B4GALT7, B4GAT1, B4GAT1-DT, B9D1, B9D2, BAALC, BABAM1, BABAM2, BACC1, BACE1, BACE2, BACH2, BAD, BAG1, BAG2, BAG3,
BAG5, BAG6, BAHCC1, BAHD1, BAIAP2, BAIAP2-DT, BAIAP2L1, BAIAP3, BAK1, BAMBI, BANCR, BANF1, BANP, BAP1, BARD1, BARHL1, BARHL2, BARX2, BASP1, BASP1-AS1, BATF, BATF2, BATF3, BAX, BAZ1A,
BAZ1B, BAZ2A, BAZ2B, BBC3, BBIP1, BBLN, BBOF1, BBOX1, BBOX1-AS1, BBS1, BBS10, BBS2, BBS4, BBS5, BBS7, BBS7-DT, BBS9, BBX, BCAM, BCAN-AS2, BCAP29, BCAP31, BCAR1, BCAR3, BCAS2,
BCAS3, BCAS4, BCAT1, BCAT2, BCDIN3D, BCDIN3D-AS1, BCKDHA, BCKDHB, BCKDK, BCL10, BCL11A, BCL11B, BCL2, BCL2A1, BCL2L1, BCL2L11, BCL2L12, BCL2L13, BCL2L2, BCL2L2-PABPN1, BCL3, BCL6, BCL6B, BCL7B, BCL7C
